# Phf19 (PHD finger protein 19)

Organism: Mus musculus
Source: TransmiR v3, ChIP-seq

Level 1: binding at a predicted promoter (1):
- mmu-mir-6236
